microRNA set: Arachidonic acid metabolism
Species: Homo sapiens
Database: miEAA, miRPathDB Reactome mature

microRNAs (8):
hsa-miR-125b-5p, hsa-miR-1293, hsa-miR-4288, hsa-miR-4483, hsa-miR-632, hsa-miR-6756-5p, hsa-miR-6757-5p, hsa-miR-6766-5p
